# NEK6 (NIMA related kinase 6)

Organism: Homo sapiens
Source: KEA3, ARCHS4.coexp library
Content: genes co-expressed with the kinase across public RNA-seq samples

Co-expressed genes (300):
ABCC1, ABCD1, ABHD12, ABHD4, ACP5, ACTB, ACTN1, ACTR2, ADAM9, ADCY3, AHRR, ANGPTL6, ANKRD33B, ANKRD52, ANXA5, ANXA6, APLP2, ARAP1, ARHGAP31, ARHGEF2, ATF5, ATP13A3, ATP6AP1, BAX, BLTP2,
C1QC, CALR, CAMK1, CAPG, CCL22, CCR1, CD22, CD274, CD276, CD40, CD63, CD68, CD70, CD80, CD81, CDKN1A, CEBPB, CHI3L1, CHMP4B, CHPF, CHPF2, CHST11, CLCN7, CLPTM1, CMTR1,
CNN3, CORO1B, CORO1C, CREG1, CSF1, CSF1R, CST3, CTNNA1, CTSB, CTSD, CTSH, CTSL, CTSZ, CYBB, CYFIP1, CYP1B1, CYP27A1, DCSTAMP, DENND5A, DOT1L, EBI3, EFEMP2, EHD1, EHD4, EMILIN2,
ENG, EVC, FAM20C, FAM50A, FCER2, FCGR2B, FCGRT, FCRLA, FLNA, FMNL3, FNBP1, FPR3, FTL, FUCA1, GALNT2, GANAB, GBE1, GCSAM, GLUD1, GM2A, GNA12, GNAI2, GNS, GPNMB, GPR15,
GRINA, GRN, GSDME, HDLBP, HEG1, HEXB, HIC1, HLA-DRB1, HMGXB3, HNRNPUL2-BSCL2, ICAM1, IFI30, IFNGR2, IGF2R, IKZF2, IL4I1, INPPL1, INSIG1, IRF5, ITGAM, ITGB2, ITGB5, KCNN4, KCTD5, KDELR2,
KIAA0930, LAMB2, LAMP1, LAP3, LAPTM5, LASP1, LCP1, LGALS9, LGMN, LHFPL2, LILRB1, LILRB4, LIMK1, LIPA, LRP1, LY75, MAN1B1, MAN2B1, MAPKAP1, MBD2, MGAT1, MGLL, MKNK2, MLC1, MMP14,
MMP9, MOXD1, MRC1, MRC2, MSC, MSN, MYH9, MYO1C, MYO1E, MYO9B, NACC2, NAGA, NAGLU, NCEH1, NCOR2, NCSTN, NDST1, NFE2L2, NFKB2, NFKBIE, NIBAN2, NOTCH2, NR1H3, NRP1, NRROS,
NUCB1, OCSTAMP, P4HB, PACSIN2, PALM2AKAP2, PCDHGC3, PDIA4, PDIA6, PDLIM4, PDLIM7, PFKL, PGAM1, PGD, PI4K2A, PIK3AP1, PIK3R6, PKM, PLA2G7, PLBD2, PLD3, PLEKHM2, PLEKHO2, PLIN3, PLOD1, PLOD3,
PLPP3, PLXNB2, PLXND1, PNPLA6, PPIF, PPP1R18, PPP1R9B, PRKCD, PSAP, PTN, PTTG1IP, PXDC1, QSOX1, RAB31, RAB35, RAB5C, RAB7A, RAB7B, RAPGEF1, RCAN1, RCN1, RFTN1, RGL1, RHOC, RNH1,
RRBP1, SCARB2, SDC2, SDF4, SEC61A1, SELENON, SEMA7A, SEPTIN11, SEPTIN9, SIRPA, SLAMF8, SLC12A4, SLC15A3, SLC16A3, SLC1A3, SLC35B2, SLC37A2, SLC39A1, SLC39A13, SLC43A3, SND1, SNX8, SPSB1, SQSTM1, SRC,
STAB1, STEAP3, SWAP70, SYNGR2, SZRD1, TBC1D9B, TFE3, TFEB, TGFBI, TGOLN2, TIMP2, TLN1, TM9SF4, TMED9, TMEM51, TNFRSF10B, TNFRSF13B, TNFRSF8, TNFSF9, TNIP1, TNS3, TPCN1, TPD52L2, TPM4, TPP1,
TPST1, TRAF1, TRAF3, TRAM2, TRIM25, TRIO, TRIP10, TSPAN3, TSPAN4, TTYH1, TTYH3, TUBB6, UBTD1, VAC14, VAV2, VIM, WDFY4, WDR1, YKT6, ZBTB32, ZC3H12C, ZDHHC5, ZMAT3, ZMIZ1, ZYX
